# Thecal cell:Ovary

Organism: Homo sapiens
Source: Enrichr library CellMarker Augmented 2021
Set type: marker genes of a cell type
Resource: http://biocc.hrbmu.edu.cn/CellMarker/

Genes (99):
ABCC3 ADAMTSL4 ANPEP ANTXR2 AQP9 ASGR2 B3GNT8 BATF2 BCL3 BST1 C1RL C3AR1 CARD6 CASP1 CASP4 CD14 CD300C CD300LB CD300LF CD68 CD93 CDA CEBPD CES1 CLEC10A
CPPED1 CPQ CSF2RB CTSA CTSB CTSS CTSZ CXCL1 CYP27A1 DAB2 ENG FCER1G FCGRT FES FOLR3 GBP2 GRN HK3 HLX HMOX1 ICAM1 IL13RA1 IL1B IL1R1 IL1R2
IL1RN IL4R IRAK3 ITGA5 KCNE3 LGALS2 LTBR LYZ MGAT1 MVP MYD88 NUMB OSCAR PLAUR PLEKHO2 PTGS1 RAB32 RCN3 RIN3 RIPK3 SECTM1 SERPINA1 SIGLEC1 SIGLEC7 SIRPA
SIRPB2 SLAMF8 SLC15A3 SLC2A9 SLC7A7 STAB1 STAT6 TCIRG1 TGFBI TGFBR2 THBD TLR2 TLR4 TLR8 TMBIM1 TMEM150B TNFAIP2 TNFAIP6 TNFRSF1A TREM1 TYMP TYROBP UBA7 VNN1
